Set: Dipyridamole
Species: Homo sapiens
Database: Harmonizome dataset CTD Gene-Chemical Interactions
Description: A pyrimidopyrimidine that is 2,2',2'',2'''-(pyrimido[5,4-d]pyrimidine-2,6-diyldinitrilo)tetraethanol substituted by piperidin-1-yl groups at positions 4 and 8 respectively. A vasodilator agent, it inhibits the formation of blood clots. (Chemical Entities of Biological Interest Ontology, CHEBI_4653)
Link: http://ctdbase.org/detail.go?type=chem&acc=D004176
Set type: chemical
Association: gene-chemical associations by manual literature curation
Measurement: association by literature curation

Genes (45):
- ABCB11 (ATP binding cassette subfamily B member 11)
- ABCC4 (ATP binding cassette subfamily C member 4 (PEL blood group))
- ADORA3 (adenosine A3 receptor)
- APOE (apolipoprotein E)
- BCL2L1 (BCL2 like 1)
- CASP1 (caspase 1)
- CASP3 (caspase 3)
- CASP7 (caspase 7)
- CASP8 (caspase 8)
- CCL2 (C-C motif chemokine ligand 2)
- CD40LG (CD40 ligand)
- CFLAR (CASP8 and FADD like apoptosis regulator)
- DIABLO (diablo IAP-binding mitochondrial protein)
- DUSP1 (dual specificity phosphatase 1)
- HMOX1 (heme oxygenase 1)
- IKBKB (inhibitor of nuclear factor kappa B kinase subunit beta)
- IL1B (interleukin 1 beta)
- IL6 (interleukin 6)
- INSR (insulin receptor)
- LEP (leptin)
- MAPK8 (mitogen-activated protein kinase 8)
- NFKBIA (NFKB inhibitor alpha)
- NOS2 (nitric oxide synthase 2)
- NPPB (natriuretic peptide B)
- ORM1 (orosomucoid 1)
- ORM2 (orosomucoid 2)
- PDE10A (phosphodiesterase 10A)
- PDE11A (phosphodiesterase 11A)
- PDE5A (phosphodiesterase 5A)
- PDE7A (phosphodiesterase 7A)
- PDE7B (phosphodiesterase 7B)
- PDE8A (phosphodiesterase 8A)
- PDE8B (phosphodiesterase 8B)
- PLAT (plasminogen activator, tissue type)
- PTGS2 (prostaglandin-endoperoxide synthase 2)
- RCAN1 (regulator of calcineurin 1)
- SLC22A2 (solute carrier family 22 member 2)
- SLC29A1 (solute carrier family 29 member 1 (Augustine blood group))
- SLC29A2 (solute carrier family 29 member 2)
- SLC47A1 (solute carrier family 47 member 1)
- SLC4A1 (solute carrier family 4 member 1 (Diego blood group))
- SPP1 (secreted phosphoprotein 1)
- TGFB1 (transforming growth factor beta 1)
- TH (tyrosine hydroxylase)
- VEGFA (vascular endothelial growth factor A)
